# late endosome

Organism: Sus scrofa
Source: Gene Ontology annotations
Aspect: cellular component
Evidence codes: IBA biological aspect of ancestor; IDA direct assay; IEA electronic annotation; ISS sequence or structural similarity

A prelysosomal endocytic organelle differentiated from early endosomes by lower lumenal pH and different protein composition. Late endosomes are more spherical than early endosomes and are mostly juxtanuclear, being concentrated near the microtubule organizing center.

Genes annotated directly (12):
- CHMP2B (charged multivesicular body protein 2B): colocalizes with, IEA
- CLEC16A (C-type lectin domain containing 16A): colocalizes with, IBA
- CXCR4 (C-X-C motif chemokine receptor 4): located in, ISS; IEA
- ELAPOR1 (endosome-lysosome associated apoptosis and autophagy regulator 1): colocalizes with, IBA; IEA
- LOC100622718 (syntaxin-8): is active in, IEA | located in, IEA
- MFSD12 (major facilitator superfamily domain containing 12): part of, IEA
- MYO5A (myosin VA): colocalizes with, IEA
- PRKAA1 (protein kinase AMP-activated catalytic subunit alpha 1): is active in, IEA | located in, IEA
- PRKAA2 (protein kinase AMP-activated catalytic subunit alpha 2): is active in, IEA | located in, IEA
- RAB27A (RAB27A, member RAS oncogene family): located in, ISS; IEA
- SIGLEC1 (sialic acid binding Ig like lectin 1): is active in, IBA | located in, IDA (part of alveolar macrophage) PMID:21359217
- TMEM59 (transmembrane protein 59): is active in, IBA | located in, ISS

Genes annotated directly: is active in, IBA | located in, IEA (21):
CLN3, RAB7B, PIK3R4, ANKRD13B, ANKRD13D, TMEM192, M6PR, ANKRD27, ANKRD13A, RAB9A, SNX16, DENND10, ABCA5, PARM1, AP5S1, NSG1, IGF2R, CST7, SNX14, MVB12B, VPS35

Genes annotated directly: located in, IEA (82):
ABCA3 APOA5 ASTN2 ATP13A2 ATP7B ATP9A BACE1 BAIAP3 BLTP3A CD63 CD74 CLCN3 CTNS CTSS DERL2 DYSF ECPAS EXOC8 F2R HSPA8 HTT INSR KCMF1 KCNQ1 KIDINS220
LAMP1 LAMP2 LAMP5 LAMTOR2 LAMTOR3 MAGI2 MAP2K1 MAP2K2 MICALL1 MON1B MTM1 NEGR1 NMNAT2 NOTCH3 NTRK1 OSBPL1A PCSK9 PLEKHM1 PPP1R1B PSEN2 RAB27B RAPGEF2 RASEF RILP RMC1
RUBCN SDF4 SLA2 SLC11A1 SLC30A2 SLC31A1 SLC31A2 SLC38A9 SLC9A6 SMO SPG11 SPPL2A SQSTM1 SRC TCIRG1 TF TICAM2 TMEM230 TMEM25 UNC13D UVRAG VAMP5 VIPAS39 VOPP1 VPS13C
VPS16 VPS18 VPS26B VPS36 VPS41 VPS4A ZFYVE26

Genes annotated directly: is active in, IBA (9):
- AP5M1 (adaptor related protein complex 5 subunit mu 1)
- CLCN6 (chloride voltage-gated channel 6)
- CLCN7 (chloride voltage-gated channel 7)
- FYCO1 (FYVE and coiled-coil domain autophagy adaptor 1)
- NSG2 (neuronal vesicle trafficking associated 2)
- RAB32 (RAB32, member RAS oncogene family)
- RAB9B (RAB9B, member RAS oncogene family)
- RNF149 (ring finger protein 149)
- VPS8 (VPS8 subunit of CORVET complex)

Genes annotated directly: located in, IEA; ISS (4):
- PIK3C3 (phosphatidylinositol 3-kinase catalytic subunit type 3)
- LDLR (low density lipoprotein receptor)
- PSAP (prosaposin)
- IFNAR1 (interferon alpha and beta receptor subunit 1)

Genes annotated directly: is active in, IEA (5):
- AXIN1 (axin 1)
- CD2AP (CD2 associated protein)
- MAPKAP1 (MAPK associated protein 1)
- STK11 (serine/threonine kinase 11)
- TMEM163 (transmembrane protein 163)

Further genes annotated to more specific terms (96):
A0A5G2QYT7 A0A8W4FLU3 ABCB6 ABHD6 ANXA6 APOE ARAP1 ARL8A ARL8B ATG9A ATP10B ATP13A3 ATP13A4 ATP13A5 B2M CCZ1 CD68 CD79A CDC50A CDIP1 CHMP1A CHMP2A CHMP4A CHMP4B CHMP4C
CHMP5 CHMP6 CTSL CYB561A3 ENTREP1 GPR65 HGS HLA-DOB KCNK6 LAMTOR1 LAPTM4A LAPTM4B LRAT LRRK2 MARCHF1 MARCHF8 MBL1 MBL2 MITD1 MON1A MR1 MVB12A MYOF NOTCH1 NPC1
OSBPL11 P15980 P15981 P15983 PIKFYVE PIP4P1 PIP4P2 PLD1 PLD3 PMEL PRKAR1A PRKAR1B RAB11A RAB39A RAB7A RNF13 SFTPA1 SFTPD SLA-DMA SLA-DMB SLA-DQB1 SLC11A2 SLC1A1 SLC30A3 SLC39A14
SNF8 SORL1 SPAAR STOML1 STX11 TMEM106B TPCN2 TPT1 TSPAN15 UBXN6 VAMP8 VPS11 VPS33B VPS37A VPS37B VPS37C VPS37D VPS4B VTI1B WDR91 ZP2

Identifier: GO:0005770
Synonyms: prevacuolar compartment
Parent terms: is a endosome
Child terms with annotated genes: multivesicular body (37); late endosome membrane (119); Mon1-Ccz1 complex (4)
